isolated cleft palate
Mus musculus, Rat Genome Database disease ontology annotations

A cleft palate seen as an isolated malformation, distinct from cleft lip with or without cleft palate.

Identifier: DOID:0110213
Synonyms: isolated cleft palate, and mental retardation
Parent terms: is a intellectual disability; is a cleft palate
Evidence codes: IAGP association of genotype and phenotype; ISO sequence orthology

Genes annotated directly (3):
- Arhgap29 (Rho GTPase activating protein 29): ISO from ClinVar PMID:25741868
- Grhl3 (grainyhead like transcription factor 3): ISO from ClinVar PMID:25741868
- Satb2 (special AT-rich sequence binding protein 2): IAGP from MouseDO; ISO from ClinVar PMID:25533962
